Organism: Mus musculus (genes given as human orthologs)
Source: Harmonizome dataset MPO Gene-Phenotype Associations
Set type: phenotype
Association: gene-phenotype associations from phenotyping studies of knockout mice
Measurement: association by various assays depending on phenotype

Genes (139):
- ABHD2 (abhydrolase domain containing 2, acylglycerol lipase)
- ADIPOQ (adiponectin, C1Q and collagen domain containing)
- AEBP1 (AE binding protein 1)
- AGER (advanced glycosylation end-product specific receptor)
- AIMP1 (aminoacyl tRNA synthetase complex interacting multifunctional protein 1)
- ANXA1 (annexin A1)
- APEX1 (apurinic/apyrimidinic endodeoxyribonuclease 1)
- APOA1 (apolipoprotein A1)
- ARHGAP1 (Rho GTPase activating protein 1)
- ARPC3 (actin related protein 2/3 complex subunit 3)
- B4GALT1 (beta-1,4-galactosyltransferase 1)
- BMAL1 (basic helix-loop-helix ARNT like 1)
- BNC1 (basonuclin zinc finger protein 1)
- BUB1B (BUB1 mitotic checkpoint serine/threonine kinase B)
- CAV1 (caveolin 1)
- CCL13 (C-C motif chemokine ligand 13)
- CCM2L (CCM2 like scaffold protein)
- CCN3 (cellular communication network factor 3)
- CCR2 (C-C motif chemokine receptor 2)
- CD44 (CD44 molecule (IN blood group))
- CDKN1B (cyclin dependent kinase inhibitor 1B)
- CEACAM1 (CEA cell adhesion molecule 1)
- CLIC4 (CLIC family member 4)
- CNN1 (calponin 1)
- CNN2 (calponin 2)
- COL9A1 (collagen type IX alpha 1 chain)
- CPB2 (carboxypeptidase B2)
- CSRP1 (cysteine and glycine rich protein 1)
- CSRP2 (cysteine and glycine rich protein 2)
- CX3CR1 (C-X3-C motif chemokine receptor 1)
- CXCR2 (C-X-C motif chemokine receptor 2)
- DAAM1 (dishevelled associated activator of morphogenesis 1)
- DACT2 (dishevelled binding antagonist of beta catenin 2)
- DDR2 (discoidin domain receptor tyrosine kinase 2)
- DLC1 (DLC1 Rho GTPase activating protein)
- DST (dystonin)
- EGR1 (early growth response 1)
- ELN (elastin)
- EPPK1 (epiplakin 1)
- ESR1 (estrogen receptor 1)
- ESR2 (estrogen receptor 2)
- F2R (coagulation factor II thrombin receptor)
- F3 (coagulation factor III, tissue factor)
- F9 (coagulation factor IX)
- FBLN5 (fibulin 5)
- FGA (fibrinogen alpha chain)
- FGF2 (fibroblast growth factor 2)
- FLII (FLII actin remodeling protein)
- FN1 (fibronectin 1)
- GAB1 (GRB2 associated binding protein 1)
- GIPC1 (GIPC PDZ domain containing family member 1)
- GJA1 (gap junction protein alpha 1)
- GJB3 (gap junction protein beta 3)
- GSK3B (glycogen synthase kinase 3 beta)
- GSN (gelsolin)
- HPRT1 (hypoxanthine phosphoribosyltransferase 1)
- HSPB1 (heat shock protein family B (small) member 1)
- IER3 (immediate early response 3)
- IFI27 (interferon alpha inducible protein 27)
- IL10 (interleukin 10)
- IL1B (interleukin 1 beta)
- IL1R1 (interleukin 1 receptor type 1)
- IL1RN (interleukin 1 receptor antagonist)
- IL22 (interleukin 22)
- IL6 (interleukin 6)
- IL6R (interleukin 6 receptor)
- IRF1 (interferon regulatory factor 1)
- IRS1 (insulin receptor substrate 1)
- IRS2 (insulin receptor substrate 2)
- ITGB3 (integrin subunit beta 3)
- JDP2 (Jun dimerization protein 2)
- KLF5 (KLF transcription factor 5)
- KRT6B (keratin 6B)
- LEP (leptin)
- LEPR (leptin receptor)
- LPP (LIM domain containing preferred translocation partner in lipoma)
- LUM (lumican)
- MAP3K1 (mitogen-activated protein kinase kinase kinase 1)
- MDK (midkine)
- MIR143 (microRNA 143)
- MMP11 (matrix metallopeptidase 11)
- MMP13 (matrix metallopeptidase 13)
- MMP3 (matrix metallopeptidase 3)
- MMP7 (matrix metallopeptidase 7)
- MMP9 (matrix metallopeptidase 9)
- MYH11 (myosin heavy chain 11)
- NBEAL2 (neurobeachin like 2)
- NCF1 (neutrophil cytosolic factor 1)
- NCOA6 (nuclear receptor coactivator 6)
- NGFR (nerve growth factor receptor)
- NLRP6 (NLR family pyrin domain containing 6)
- NONO (non-POU domain containing octamer binding)
- NOS1 (nitric oxide synthase 1)
- NOS2 (nitric oxide synthase 2)
- NOS3 (nitric oxide synthase 3)
- PARP1 (poly(ADP-ribose) polymerase 1)
- PDGFRB (platelet derived growth factor receptor beta)
- PENK (proenkephalin)
- PGF (placental growth factor)
- PGR (progesterone receptor)
- PLEC (plectin)
- PLG (plasminogen)
- PPARA (peroxisome proliferator activated receptor alpha)
- PPARD (peroxisome proliferator activated receptor delta)
- PPM1A (protein phosphatase, Mg2+/Mn2+ dependent 1A)
- PRKAR1A (protein kinase cAMP-dependent type I regulatory subunit alpha)
- PRKCB (protein kinase C beta)
- PRKCH (protein kinase C eta)
- PRMT2 (protein arginine methyltransferase 2)
- PRSS8 (serine protease 8)
- PTGS1 (prostaglandin-endoperoxide synthase 1)
- PTGS2 (prostaglandin-endoperoxide synthase 2)
- RAC2 (Rac family small GTPase 2)
- ROCK1 (Rho associated coiled-coil containing protein kinase 1)
- RRAS (RAS related)
- SCARB1 (scavenger receptor class B member 1)
- SCPEP1 (serine carboxypeptidase 1)
- SDC1 (syndecan 1)
- SDC4 (syndecan 4)
- SERPIND1 (serpin family D member 1)
- SERPINE1 (serpin family E member 1)
- SKP2 (S-phase kinase associated protein 2)
- SLPI (secretory leukocyte peptidase inhibitor)
- SMAD3 (SMAD family member 3)
- SORBS3 (sorbin and SH3 domain containing 3)
- SORL1 (sortilin related receptor 1)
- SPARC (secreted protein acidic and cysteine rich)
- SPP1 (secreted phosphoprotein 1)
- STMN1 (stathmin 1)
- SUCO (SUN domain containing ossification factor)
- TGFBR1 (transforming growth factor beta receptor 1)
- THBS2 (thrombospondin 2)
- TLR3 (toll like receptor 3)
- TLR4 (toll like receptor 4)
- TP53 (tumor protein p53)
- TP63 (tumor protein p63)
- UHMK1 (U2AF homology motif kinase 1)
- VIL1 (villin 1)
- ZEB1 (zinc finger E-box binding homeobox 1)

Gene list: abnormal wound healing
aberrant process of repair of trauma to any tissues of the body, especially that caused by physical means (Mammalian Phenotype Ontology, MP_0005023)
Link: http://www.informatics.jax.org/searches/Phat.cgi?id=MP:0005023
